Oxybuprocaine
Homo sapiens, DSigDB

Evidence: approved drug, ChEMBL activity

Targets (2):
- CYP1A2 (cytochrome P450 family 1 subfamily A member 2): AC50 398.11 nM
- CYP2D6 (cytochrome P450 family 2 subfamily D member 6 (gene/pseudogene)): Potency 6309.6 nM; AC50 6309.57 nM
